Organism: Canis lupus familiaris
Source: Gene Ontology annotations
Aspect: biological process
Evidence codes: IBA biological aspect of ancestor; IEA electronic annotation; ISS sequence or structural similarity

Genes annotated directly (2):
- RHOA (ras homolog family member A): involved in, ISS
- DYNC1H1 (dynein cytoplasmic 1 heavy chain 1): involved in, IBA

Genes annotated directly: involved in, IEA (14):
CAMSAP1, CCDC88B, CRIPT, FSD1, KATNA1, PCM1, PLK3, SLAIN1, SLAIN2, TBCB, TUBG1, TUBG2, TUBGCP3, WDR73

Genes annotated directly: involved in, IEA; IBA (4):
- HOOK2 (hook microtubule tethering protein 2)
- HOOK3 (hook microtubule tethering protein 3)
- CEP126 (centrosomal protein 126)
- HOOK1 (hook microtubule tethering protein 1)

Genes annotated directly: involved in, IBA; IEA (15):
CAMSAP2, CAMSAP3, CCDC13, CCDC88A, CCDC88C, CLIP1, CLIP2, CLIP3, CLIP4, KATNBL1, MAP10, TUBGCP2, TUBGCP4, TUBGCP5, TUBGCP6

Further genes annotated to more specific terms (11):
- DLG1 (discs large MAGUK scaffold protein 1)
- EZR (ezrin)
- KIF19 (kinesin family member 19)
- KIF21A (kinesin family member 21A)
- MISP (mitotic spindle positioning)
- NUMA1 (nuclear mitotic apparatus protein 1)
- PLK1 (polo like kinase 1)
- PPFIA1 (PTPRF interacting protein alpha 1)
- RAB11A (RAB11A, member RAS oncogene family)
- TACC1 (transforming acidic coiled-coil containing protein 1)
- TLN1 (talin 1)

GO term: cytoplasmic microtubule organization
A process that is carried out at the cellular level which results in the assembly, arrangement of constituent parts, or disassembly of structures formed of microtubules and associated proteins in the cytoplasm of a cell.
Identifier: GO:0031122
Synonyms: cytoplasmic microtubule organisation
Parent terms: is a microtubule cytoskeleton organization; is a supramolecular fiber organization
Child terms with annotated genes: cytoplasmic microtubule depolymerization (1); astral microtubule organization (7); cortical microtubule organization (5)
